GO term: negative regulation of hydrogen peroxide-mediated programmed cell death
Species: Homo sapiens
Database: Gene Ontology annotations
Description: Any process that stops, prevents or reduces the frequency, rate or extent of hydrogen peroxide-mediated programmed cell death.
Identifier: GO:1901299
Synonyms: down regulation of hydrogen peroxide-mediated programmed cell death; down-regulation of hydrogen peroxide-mediated programmed cell death; downregulation of hydrogen peroxide-mediated programmed cell death
Parent terms: is a negative regulation of programmed cell death; is a regulation of hydrogen peroxide-mediated programmed cell death
Regulates: negatively regulates hydrogen peroxide-mediated programmed cell death
Child terms with annotated genes: negative regulation of intrinsic apoptotic signaling pathway in response to hydrogen peroxide (8)
Aspect: biological process
Evidence codes: IDA direct assay; IEA electronic annotation; IMP mutant phenotype; ISS sequence or structural similarity

Genes annotated directly (6):
- DDR2 (discoidin domain receptor tyrosine kinase 2): involved in, IEA
- MIR17 (microRNA 17): involved in, ISS (occurs in fibroblast of cardiac tissue)
- HGF (hepatocyte growth factor): involved in, IDA PMID:20655899
- MIRLET7B (microRNA let-7b): involved in, IDA (occurs in mesenchymal stem cell of the bone marrow) PMID:26296645
- MET (MET proto-oncogene, receptor tyrosine kinase): involved in, IMP PMID:20655899
- MIR21 (microRNA 21): involved in, ISS (occurs in cardiac muscle cell; occurs in neonate stage)

Further genes annotated to more specific terms (8):
AKT1 TRAP1 RACK1 PARK7 CA3 MIR92A1 MIR133A1 PINK1
